microRNA set: renal interstitial fibroblast development (GO:0072141)
Species: Mus musculus
Database: miEAA, GO Annotations indirect mature

microRNAs (5):
mmu-miR-7b-5p, mmu-miR-146a-5p, mmu-miR-1a-3p, mmu-miR-23b-3p, mmu-miR-9-5p
